Organism: Drosophila melanogaster
Source: Alliance of Genome Resources curated wild-type expression

Genes expressed here (1):
- nan (nanchung): (adult stage, in situ reporter) PMID:19279630

Structure: gravity sensitive Johnston organ neuron
Johnston organ neuron (JON) that is tonically activated by aristal deflection and plays a role in normal gravitaxis behavior (Kamikouchi et al., 2009).
Identifier: FBbt:00100003
Synonyms: gravity sensitive Johnston's organ neuron
Parent terms: is a Johnston organ neuron tonically activated by arista deflection
